microRNA set: biological process involved in interspecies interaction between organisms (GO:0044419)
Species: Mus musculus
Database: miEAA, GO Annotations indirect mature

microRNAs (4):
mmu-miR-155-5p, mmu-miR-3087-3p, mmu-miR-3470a, mmu-miR-3967
